Organism: Homo sapiens
Source: Harmonizome
SNP-phenotype associations curated by ClinVar users from various sources

HSPG2 (Schwartz Jampel syndrome type 1)
ECE1 (Hirschsprung disease, cardiac defects, and autonomic dysfunction)
SIX1 (Branchiootic syndrome 3)
KARS1 (Charcot-Marie-Tooth disease, recessive intermediate B)
HBB (beta Thalassemia; A thalassemia characterized by the reduced or absent synthesis of the beta globin chains of hemoglobin. (Human Disease Ontology, DOID_12241))
HOXD10 (Vertical talus, congenital)
GATA1 (Thrombocytopenia, platelet dysfunction, hemolysis, and imbalanced globin synthesis)
PHOX2B (Hirschsprung disease ganglioneuroblastoma)
ABCA4 (Retinal dystrophy, early-onset severe)
PRNP (CEREBRAL AMYLOID ANGIOPATHY, PRNP-RELATED)
WNK4 (Pseudohypoaldosteronism type 2B)
PTEN (Bannayan-Riley-Ruvalcaba syndrome; OMIM mapping confirmed by DO. [SN]. (Human Disease Ontology, DOID_0050657))
PEX16 (Peroxisome biogenesis disorder 8B)
LPIN1 (Myoglobinuria, acute recurrent, autosomal recessive)
MYH6 (Familial hypertrophic cardiomyopathy 14)
NFKBIA (Ectodermal dysplasia, anhidrotic, with T-cell immunodeficiency, autosomal dominant)
PTPN11 (Noonan syndrome 1)
APOA1 (Apolipoprotein a-i deficiency)
PRKCSH, SEC63 (Congenital cystic disease of liver)
SLC4A4 (Renal tubular acidosis, proximal, with ocular abnormalities and mental retardation)
CYP1B1, LTBP2 (Glaucoma, congenital)
YAP1 (Congenital ocular coloboma; An eye disease characterized by missing pieces of tissue in structures that form the eye, such as the iris, retina, choroid or optic disc. (Human Disease Ontology, DOID_12270))
MYL2 (Familial hypertrophic cardiomyopathy 10)
WT1 (Drash syndrome)
SMARCB1 (Mental retardation, autosomal dominant 15)
STIM1 (Immune dysfunction with T-cell inactivation due to calcium entry defect 2)
MPI (Congenital disorder of glycosylation type 1B)
PSAT1 (Neu-laxova syndrome 2)
MYH9 (MYH9 related disorders)
EHBP1 (Prostate cancer, hereditary, 12)

Collection: ClinVar Gene-Phenotype Associations
